ATM (ATM serine/threonine kinase)
Homo sapiens, KEA3, PhosphoSitePlus 2021 library

Content: substrates from PhosphoSitePlus

Substrates (150):
- MDM4 (MDM4 regulator of p53)
- BRCA1 (BRCA1 DNA repair associated)
- TRIM28 (tripartite motif containing 28)
- RFWD3 (ring finger and WD repeat domain 3)
- NUSAP1 (nucleolar and spindle associated protein 1)
- ESPL1 (extra spindle pole bodies like 1, separase)
- EHMT2 (euchromatic histone lysine methyltransferase 2)
- TRIM24 (tripartite motif containing 24)
- WRAP53 (WD repeat containing antisense to TP53)
- ID3 (inhibitor of DNA binding 3)
- SIAH1 (siah E3 ubiquitin protein ligase 1)
- NABP2 (nucleic acid binding protein 2)
- HUWE1 (HECT, UBA and WWE domain containing E3 ubiquitin protein ligase 1)
- DTYMK (deoxythymidylate kinase)
- XRCC3 (X-ray repair cross complementing 3)
- TP53BP1 (tumor protein p53 binding protein 1)
- GPS1 (G protein pathway suppressor 1)
- RNF138 (ring finger protein 138)
- PKM (pyruvate kinase M1/2)
- NFAT5 (nuclear factor of activated T cells 5)
- NSD2 (nuclear receptor binding SET domain protein 2)
- EP300 (EP300 lysine acetyltransferase)
- APLF (aprataxin and PNKP like factor)
- RRM2B (ribonucleotide reductase regulatory TP53 inducible subunit M2B)
- MLLT1 (MLLT1 super elongation complex subunit)
- MCM3 (minichromosome maintenance complex component 3)
- SMAD1 (SMAD family member 1)
- L3MBTL2 (L3MBTL histone methyl-lysine binding protein 2)
- CHEK1 (checkpoint kinase 1)
- ZBTB2 (zinc finger and BTB domain containing 2)
- USP10 (ubiquitin specific peptidase 10)
- AATF (apoptosis antagonizing transcription factor)
- SMARCA4 (SWI/SNF related BAF chromatin remodeling complex subunit ATPase 4)
- TOP2B (DNA topoisomerase II beta)
- DBF4 (DBF4-CDC7 kinase regulatory subunit)
- TDP1 (tyrosyl-DNA phosphodiesterase 1)
- RNF20 (ring finger protein 20)
- UBR5 (ubiquitin protein ligase E3 component n-recognin 5)
- NOP53 (NOP53 ribosome biogenesis factor)
- PELP1 (proline, glutamate and leucine rich protein 1)
- CBL (Cbl proto-oncogene)
- CTTN (cortactin)
- DBN1 (drebrin 1)
- DYRK2 (dual specificity tyrosine phosphorylation regulated kinase 2)
- VCP (valosin containing protein)
- NBN (nibrin)
- CDKN1B (cyclin dependent kinase inhibitor 1B)
- CHUK (component of inhibitor of nuclear factor kappa B kinase complex)
- PTEN (phosphatase and tensin homolog)
- UFL1 (UFM1 specific ligase 1)
- CROCC (ciliary rootlet coiled-coil, rootletin)
- COP1 (COP1 E3 ubiquitin ligase)
- FBXW7 (F-box and WD repeat domain containing 7)
- TOPBP1 (DNA topoisomerase II binding protein 1)
- PPM1G (protein phosphatase, Mg2+/Mn2+ dependent 1G)
- ZNF420 (zinc finger protein 420)
- UCHL3 (ubiquitin C-terminal hydrolase L3)
- H2AX (H2A.X variant histone)
- THOC5 (THO complex subunit 5)
- HNF1A (HNF1 homeobox A)
- HSP90AA1 (heat shock protein 90 alpha family class A member 1)
- WRN (WRN RecQ like helicase)
- XPA (XPA, DNA damage recognition and repair factor)
- TAOK1 (TAO kinase 1)
- CCDC6 (coiled-coil domain containing 6)
- DCLRE1C (DNA cross-link repair 1C)
- SIM2 (SIM bHLH transcription factor 2)
- FANCI (FA complementation group I)
- BLM (BLM RecQ like helicase)
- XRCC6 (X-ray repair cross complementing 6)
- PBRM1 (polybromo 1)
- APBB1 (amyloid beta precursor protein binding family B member 1)
- ZNF148 (zinc finger protein 148)
- BUB1 (BUB1 mitotic checkpoint serine/threonine kinase)
- MEN1 (menin 1)
- UBQLN4 (ubiquilin 4)
- RBBP8 (RB binding protein 8, endonuclease)
- BECN1 (beclin 1)
- RNF40 (ring finger protein 40)
- MATR3 (matrin 3)
- TERF1 (telomeric repeat binding factor 1)
- BAG6 (BAG cochaperone 6)
- KHDC3L (KH domain containing 3 like, subcortical maternal complex member)
- MRE11 (MRE11 double strand break repair nuclease)
- SMC3 (structural maintenance of chromosomes 3)
- TAOK3 (TAO kinase 3)
- LAMTOR5 (late endosomal/lysosomal adaptor, MAPK and MTOR activator 5)
- RASSF1 (Ras association domain family member 1)
- ZEB1 (zinc finger E-box binding homeobox 1)
- SP1 (Sp1 transcription factor)
- UIMC1 (ubiquitin interaction motif containing 1)
- ATF2 (activating transcription factor 2)
- SMC1A (structural maintenance of chromosomes 1A)
- PRPF19 (pre-mRNA processing factor 19)
- USP28 (ubiquitin specific peptidase 28)
- NRF1 (nuclear respiratory factor 1)
- HIF1A (hypoxia inducible factor 1 subunit alpha)
- USP15 (ubiquitin specific peptidase 15)
- AGER (advanced glycosylation end-product specific receptor)
- DCK (deoxycytidine kinase)
- GIT2 (GIT ArfGAP 2)
- CHD4 (chromodomain helicase DNA binding protein 4)
- DDX1 (DEAD-box helicase 1)
- MCPH1 (microcephalin 1)
- RAD18 (RAD18 E3 ubiquitin protein ligase)
- PPP1R2 (protein phosphatase 1 regulatory inhibitor subunit 2)
- AVEN (apoptosis and caspase activation inhibitor)
- KHSRP (KH-type splicing regulatory protein)
- TP53 (tumor protein p53)
- KDM2A (lysine demethylase 2A)
- PNKP (polynucleotide kinase 3'-phosphatase)
- CHEK2 (checkpoint kinase 2)
- MAD1L1 (mitotic arrest deficient 1 like 1)
- CREB1 (cAMP responsive element binding protein 1)
- PRKDC (protein kinase, DNA-activated, catalytic subunit)
- EWSR1 (EWS RNA binding protein 1)
- ATM (ATM serine/threonine kinase)
- NKX3-1 (NK3 homeobox 1)
- E2F1 (E2F transcription factor 1)
- MDC1 (mediator of DNA damage checkpoint 1)
- PIDD1 (p53-induced death domain protein 1)
- WWC1 (WW and C2 domain containing 1)
- FUS (FUS DNA/RNA binding protein)
- SMARCC2 (SWI/SNF related BAF chromatin remodeling complex subunit C2)
- PPP2R5C (protein phosphatase 2 regulatory subunit B'gamma)
- KAT8 (lysine acetyltransferase 8)
- USP34 (ubiquitin specific peptidase 34)
- NHEJ1 (non-homologous end joining factor 1)
- POLL (DNA polymerase lambda)
- MDM2 (MDM2 proto-oncogene)
- RANBP9 (RAN binding protein 9)
- PEX5 (peroxisomal biogenesis factor 5)
- RIF1 (replication timing regulatory factor 1)
- RAD50 (RAD50 double strand break repair protein)
- SLC2A1 (solute carrier family 2 member 1)
- COPS5 (COP9 signalosome subunit 5)
- FBXO31 (F-box protein 31)
- EIF4EBP1 (eukaryotic translation initiation factor 4E binding protein 1)
- RPA2 (replication protein A2)
- ABRAXAS1 (abraxas 1, BRCA1 A complex subunit)
- RAD9A (RAD9 checkpoint clamp component A)
- EYA3 (EYA transcriptional coactivator and phosphatase 3)
- FANCD2 (FA complementation group D2)
- MED1 (mediator complex subunit 1)
- RAD17 (RAD17 checkpoint clamp loader component)
- EZH2 (enhancer of zeste 2 polycomb repressive complex 2 subunit)
- MLH1 (mutL homolog 1)
- SLX4 (SLX4 structure-specific endonuclease subunit)
- DAXX (death domain associated protein)
- TP63 (tumor protein p63)
